# iris morphogenesis

Organism: Canis lupus familiaris
Source: Gene Ontology annotations
Aspect: biological process
Evidence codes: IEA electronic annotation

The process in which the iris is generated and organized. The iris is an anatomical structure in the eye whose opening forms the pupil. The iris is responsible for controlling the diameter and size of the pupil and the amount of light reaching the retina.

Genes annotated directly (2):
- FOXE3 (forkhead box E3): involved in, IEA
- HIPK2 (homeodomain interacting protein kinase 2): involved in, IEA

Identifier: GO:0061072
Parent terms: is a anatomical structure morphogenesis; part of camera-type eye morphogenesis
